# telomere cap complex

Organism: Drosophila melanogaster
Source: Gene Ontology annotations
Aspect: cellular component
Evidence codes: IDA direct assay; IPI physical interaction

A complex of DNA and protein located at the end of a linear chromosome that protects and stabilizes a linear chromosome.

Genes annotated directly (5):
- moi (modigliani): part of, IDA PMID:20679394; IDA PMID:27835648
- cav (caravaggio): part of, IDA PMID:11408576; IDA PMID:12826664; IDA PMID:19181850; IDA PMID:19190990; 2 more
- HipHop (HP1-HOAP-interacting protein): part of, IPI PMID:20057353
- tea (telomere ends associated): part of, IDA PMID:27835648
- ver (verrocchio): part of, IDA PMID:20679394; IDA PMID:27835648

Identifier: GO:0000782
Parent terms: is a protein-DNA complex; part of chromosome, telomeric repeat region
